Organism: Homo sapiens
Source: DISEASES (Jensen lab), knowledge channel; confidence from 1 to 5

Genes annotated directly (1):
- CYLD (CYLD lysine 63 deubiquitinase): confidence 5, MedlinePlus

Term: Brooke-Spiegler syndrome
A skin disease that is characterized by the development of several types of tumors from the skin, has material basis in heterozygous mutation in the CYLD gene on chromosome 16q12.
Identifier: DOID:0050693
Synonyms: Ancell-Spiegler cylindromas; BRSS; BSS; CYLD cutaneous syndrome; dermal eccrine cylindroma; familial cylindromatosis
Parent terms: is a autosomal dominant disease; is a Skin Neoplasms; is a Hereditary Neoplastic Syndromes
